Therapeutic Target Database, patented-recorded target

Drugs by highest clinical status
Patented: PMID25553724-Compound-US20130237529 36 (inhibitor); PMID25553724-Compound-US20130237529 35 (inhibitor)

Function: When covalently bound, it is conjugated to target proteins via an isopeptide bond either as a monomer (monoubiquitin), a polymer linked via different Lys residues of the ubiquitin (polyubiquitin chains) or a linear polymer linked via the initiator Met of the ubiquitin (linear polyubiquitin chains). Polyubiquitin chains, when attached to a target protein, have different functions depending on the Lys residue of the ubiquitin that is linked: Lys-6-linked may be involved in DNA repair; Lys-11-linked is involved in ERAD (endoplasmic reticulum-associated degradation) and in cell-cycle regulation; Lys-29-linked is involved in lysosomal degradation; Lys-33-linked is involved in kinase modification; Lys-48-linked is involved in protein degradation via the proteasome; Lys-63-linked is involved in endocytosis, DNA-damage responses as well as in signaling processes leading to activation of the transcription factor NF-kappa-B. Linear polymer chains formed via attachment by the initiator Met lead to cell signaling. Ubiquitin is usually conjugated to Lys residues of target proteins, however, in rare cases, conjugation to Cys or Ser residues has been observed. When polyubiquitin is free (unanchored-polyubiquitin), it also has distinct roles, such as in activation of protein kinases, and in signaling. Ubiquitin: Exists either covalently attached to another protein, or free (unanchored).
Synonyms: ubiquitin C; HMG20
Gene: UBC
Target: Polyubiquitin-C (UBC)
